Curated Gene Ontology annotations of one organism
Evidence codes: ISS sequence or structural similarity

cytoplasm (cellular component, GO:0005737)
- SRY (Sex-determining region Y protein): located in, ISS

cytosol (cellular component, GO:0005829)
- CYCS (Cytochrome c): located in, ISS

mitochondrial inner membrane (cellular component, GO:0005743)
- MT-ND4L (NADH-ubiquinone oxidoreductase chain 4L): located in, ISS
- MT-CYB (Cytochrome b): located in, ISS

nuclear speck (cellular component, GO:0016607)
- SRY: located in, ISS

nucleus (cellular component, GO:0005634)
- SRY: located in, ISS

respiratory chain complex I (cellular component, GO:0045271)
- MT-ND4L: part of, ISS

NADH dehydrogenase (ubiquinone) activity (molecular function, GO:0008137)
- MT-ND4L: enables, ISS

Organism: Mirounga leonina
